Gene set: DNA binding HTH domain, Psq-type
Species: Homo sapiens
Database: Harmonizome dataset InterPro Predicted Protein Domain Annotations
Link: https://www.ebi.ac.uk/interpro/entry/IPR007889
Set type: protein domain
Association: protein-protein domain associations by sequence similarity to domain signatures
Measurement: association by computational motif search

Genes (12):
- CENPB (centromere protein B)
- CENPBD1P (CENPB DNA-binding domain containing 1, pseudogene)
- JRKL (JRK like)
- LCOR (ligand dependent nuclear receptor corepressor)
- LCORL (ligand dependent nuclear receptor corepressor like)
- TIGD1 (tigger transposable element derived 1)
- TIGD2 (tigger transposable element derived 2)
- TIGD3 (tigger transposable element derived 3)
- TIGD4 (tigger transposable element derived 4)
- TIGD5 (tigger transposable element derived 5)
- TIGD6 (tigger transposable element derived 6)
- TIGD7 (tigger transposable element derived 7)
